Negative Regulation of Cell Junction Assembly (GO:1901889)
Homo sapiens, Enrichr library GO Biological Process 2026

Set type: genes annotated to a Gene Ontology biological process
Resource: http://www.geneontology.org/

Genes (28):
ROCK2, DLC1, SRC, PTEN, ARHGAP6, ACE, RCC2, ROCK1, TNF, FAM107A, SLIT1, RNF7, ROBO2, CORO1C, IKBKB, ITGB1BP1, CAPN2, RAB40C, IL1B, DUSP22, CLASP2, DMTN, ACVRL1, TLR2, THBS1,
APOD, PHLDB2, CUL5
